Organism: Mus musculus
Source: miEAA, GO Annotations indirect mature

microRNAs (37):
mmu-miR-124-3p, mmu-miR-126a-5p, mmu-miR-136-5p, mmu-miR-155-5p, mmu-miR-15a-5p, mmu-miR-17-5p, mmu-miR-181a-5p, mmu-miR-183-5p, mmu-miR-1894-5p, mmu-miR-190a-5p, mmu-miR-223-3p, mmu-miR-26a-5p, mmu-miR-297a-5p, mmu-miR-297b-3p, mmu-miR-301b-3p, mmu-miR-3089-3p, mmu-miR-337-5p, mmu-miR-340-5p, mmu-miR-342-3p, mmu-miR-3473c, mmu-miR-3474, mmu-miR-34b-5p, mmu-miR-362-5p, mmu-miR-377-3p, mmu-miR-378a-3p,
mmu-miR-425-5p, mmu-miR-466a-3p, mmu-miR-466d-3p, mmu-miR-466e-3p, mmu-miR-466n-3p, mmu-miR-467f, mmu-miR-467g, mmu-miR-541-5p, mmu-miR-669m-3p, mmu-miR-692, mmu-miR-697, mmu-miR-7b-5p

microRNA set: regulation of cytoskeleton organization (GO:0051493)
